Organism: Homo sapiens
Source: DisGeNET, all sources
Class: Mental or Behavioral Dysfunction

Score 0.3 or more (2):
MECP2 IRAK1

Score below 0.1, mostly text-mined (9):
ELK3, MSH3, NF1, PLP1, TYRP1, TBPL1, NSD1, CDT1, EBPL

Disease: Lubs X-linked mental retardation syndrome
UMLS: C1846058
